OMIM Gene-Disease Associations
Organism: Homo sapiens
Source: Harmonizome
Disease- or phenotype-causing gene mutations for heritable human diseases or phenotypes curated from biomedical publications

HRAS ({bladder cancer, somatic})
KCND3 (spinocerebellar ataxia 19)
SBDS (shwachman-bodian-diamond syndrome)
PRKAG2 (glycogen storage disease of heart, lethal congenital)
PLCE1 (nephrotic syndrome, type 3)
LIPH (woolly hair, autosomal recessive 2 with or without hypotrichosis)
MCOP1 (microphthalmia, isolated 1)
EPHX1 (?fetal hydantoin syndrome)
GNE (inclusion body myopathy, autosomal recessive)
ASNS (asparagine synthetase deficiency)
GJA8 (cataract 1, multiple types)
AK1 (hemolytic anemia due to adenylate kinase deficiency)
PIK3R1 (?agammaglobulinemia 7, autosomal recessive)
NPM1 (leukemia, acute promyelocytic, npm/rara type)
AQP1 ([blood group, colton])
CD55 ([blood group cromer])
IL12RB1 (immunodeficiency 30)
BCL10 (?immunodeficiency 37)
F5 (thrombophilia due to activated protein c resistance)
HSPB1 (charcot-marie-tooth disease, axonal, type 2f)
CD209 ({hiv type 1, susceptibility to})
OXCT1 (succinyl coa:3-oxoacid coa transferase deficiency; Succinyl-CoA:3-ketoacid CoA transferase deficiency (SCOTD) is a defect in ketone body utilization characterized by severe, potentially fatal intermittent episodes of ketoacidosis. (Orphanet Rare Disease Ontology, Orphanet_832))
SLC11A1 ({mycobacterium tuberculosis, susceptibility to infection by})
TNFRSF1A ({multiple sclerosis, susceptibility to, 5})
ENFL2 (epilepsy, nocturnal frontal lobe, type 2)
TECTA (deafness, autosomal dominant 8/12)
A2M (alpha-2-macroglobulin deficiency)
PDE6H (retinal cone dystrophy 3)
NF1 (watson syndrome)
TRAC (immunodeficiency 7, tcr-alpha/beta deficient)
